Organism: Homo sapiens
Source: Harmonizome dataset MW Enzyme Metabolite Associations
Set type: metabolite
Association: protein-metabolite associations from low-throughput or high-throughput metabolomics studies
Measurement: association by data aggregation

Genes (8):
DDC, IDO1, IDO2, IL4I1, TDO2, TPH1, WARS1, WARS2

Gene set: Tryptophan
Link: https://www.kegg.jp/entry/C00078
